Organism: Gallus gallus
Source: Gene Ontology annotations
Aspect: biological process
Evidence codes: IBA biological aspect of ancestor; IEA electronic annotation

Genes annotated directly (2):
- MFSD14A (major facilitator superfamily domain containing 14A): involved in, IBA
- RHCG (Rh family C glycoprotein): involved in, IEA

GO term: ammonium excretion
The elimination of ammonium ions from an excretory cell.
Identifier: GO:0140734
Parent terms: is a excretion
